Organism: Bos taurus
Source: Gene Ontology annotations
Aspect: cellular component
Evidence codes: IBA biological aspect of ancestor; IEA electronic annotation; ISS sequence or structural similarity

Genes annotated directly (10):
- EIF2AK3 (eukaryotic translation initiation factor 2 alpha kinase 3): is active in, IEA
- SELENON (selenoprotein N): is active in, IEA
- PSEN2 (presenilin 2): located in, ISS
- MBOAT7 (membrane bound O-acyltransferase domain containing 7): is active in, IBA | located in, ISS
- CLCC1 (chloride channel CLIC like 1): located in, ISS; IEA
- FATE1 (fetal and adult testis expressed 1): is active in, IBA
- TMX1 (thioredoxin related transmembrane protein 1): is active in, ISS; IEA
- TMX2 (thioredoxin related transmembrane protein 2): is active in, ISS; IBA | located in, IEA
- PDZD8 (PDZ domain containing 8): is active in, IBA | located in, IEA
- ATAD3A (ATPase family, AAA domain containing 3A): is active in, IEA

Genes annotated directly: located in, IEA (6):
AHCYL1 ATG14 RAB38 STX17 TOMM40 VPS13A

GO term: mitochondria-associated endoplasmic reticulum membrane contact site
A zone of apposition between endoplasmic-reticulum and mitochondrial membranes, structured by bridging complexes. These contact sites are thought to facilitate inter-organelle calcium and phospholipid exchange.
Identifier: GO:0044233
Synonyms: endoplasmic reticulum-mitochondrion membrane contact site; ER-mitochondrion membrane contact site; mitochondria-associated ER membrane; mitochondria-associated membrane; mitochondria-endoplasmic reticulum (ER) contact
Parent terms: is a organelle membrane contact site
